# hsa-miR-4782-3p

Organism: Homo sapiens
Source: Enrichr library TargetScan microRNA 2017
Set type: predicted targets of a microRNA
Resource: http://www.targetscan.org/

Genes (1606):
TEP1, ARHGDIB, UBE3A, TSHZ2, EPAS1, GABBR1, ELMOD2, ANKRD6, PRKN, EDIL3, KHNYN, CCNC, RPP30, GTPBP10, SP100, NCOA1, EGF, FYTTD1, VCF1, PI4KA, SMPD3, MAPK1IP1L, HLF, CYP2C18, C1orf141,
FAM161A, FRS2, GOLM1, EIF4EBP2, A2ML1, NDN, LONP2, CBFA2T3, FLRT2, NRL, ASB15, HSPA4L, AFF1, GRIA2, SNX13, TBC1D1, MAMDC2, ZBTB18, PGCKA1, GFPT1, KIAA1671, SLC60A2, DNAJC6, DCP2, ACOX1,
RSPO1, LDHAL6A, LSM10, RIT1, COX18, MPEG1, SAMD4A, RIMBP2, GIMAP6, STAC, PEDS1-UBE2V1, ANP32A, SRPRA, MEF2D, VSTM4, CCDC68, KCNC1, S100PBP, PATE4, STEAP2, TAB1, FRMD4A, B4GALT5, FBXW2, SEC63,
STAT2, TCHH, SCG3, RASL10A, ERC2, MS4A2, UNC5D, UBE2N, FOXK2, TBC1D14, AFAP1L2, PDLIM2, LRRC58, CADPS2, ZNF398, CLIP2, MINDY2, CDC42SE1, SLC2A11, ARIH1, GBP6, NUCKS1, PBOV1, CACNA1E, CREBL2,
TP53, SPIN3, SMAD4, SLC35B4, DDX46, IKZF2, ANKH, CBS, NAPG, LIN54, DLST, ZC3H12A, CTDSPL2, ZNF667, EPS15, CCNA2, DNAAF6, TRIM31, IQSEC1, NSD3, PKNOX1, FLOT2, ADAMTSL5, RARS1, ZEB1,
RGS13, CAPN7, NEMP2, TBC1D15, WDR36, MYEF2, RIMS1, LMBR1, MIER3, DCBLD2, GFRAL, TRIB3, MCM8, STK38L, MRTFA, HNF1B, NWD1, ELF5, HAS3, PIGK, VCF2, NAA11, MYOCD, GPR88, MECP2,
NR4A3, NAV1, ABCA13, FAM120B, ZNF850, CDCA7, RITA1, PGGT1B, NIPAL2, HS6ST3, PLGLB2, GOLM2, BCDIN3D, TEX19, RAB31, EPHA4, KLHL7, DUSP19, IFT70A, NR3C1, PDE2A, GAB1, GMNC, SALL4, NHLH1,
TLR7, PRAMEF5, CD53, KCTD20, LRATD1, SLC35F5, GNL3L, RSU1, MTUS2, ADCYAP1, SGCD, TSC22D2, DIAPH3, KLF17, C9orf72, FNIP2, ETNK1, DDAH1, EMP2, PTPN7, C1orf21, AMPD3, FGB, PHACTR4, C10orf88,
LRTM3, SEMA3D, TTPAL, EYA2, TMEM212, LPP, ZDHHC21, HTR2A, PPDPFL, C8A, CD1C, PDK3, ZNF480, PRAMEF4, WDFY2, SCIMP, TSPAN2, HHAT, SCN1A, SLAIN2, COL11A1, FNBP4, TGOLN2, NME9, GNRHR,
SORCS3, TMEM43, RBM25, AFF3, AEN, TRAF6, AHR, CSRNP3, SEPHS2, SPTBN1, CD164, KLHL9, PHYHIP, B3GALNT1, EFNB2, UBE2H, KRTAP3-3, LRP12, TRHDE, CHMP3, CNTNAP2, SLC1A4, ETV1, ATF7, ANGPTL3,
C6orf58, AGFG1, MORN4, SNTB2, SLC2A2, WDHD1, PDP2, AFAP1L1, MACIR, PRAMEF15, CILK1, KRT7, MYL1, TRDMT1, C1orf185, LAMTOR3, SLC35E1, SLAMF7, AADACL3, PDZRN4, RAP2A, RYBP, MVB12B, PIP5K1C, AKR1C2,
CERS6, TRIM63, EPPIN, ROR1, TMED5, OTP, EFCC1, TOB2, CHD7, ETFA, SH2B3, TAB2, LCORL, KYAT3, ABHD2, PRDM16, BEND3, NANOS1, APTX, STRBP, UBR5, FOXRED2, WWC1, SLC46A3, GOLGA6L10,
SHISA7, SEMA5B, SOX6, NCMAP, MIA, AKAP10, C14orf180, ZDHHC3, PFKFB3, ANKRD44, KCNA4, ARID3B, NKX2-4, DZIP3, PLA2G4C, IER3IP1, REEP5, ACOT13, KCNA6, CNOT6L, MPHOSPH9, TRIM67, DISC1, COL15A1, LPXN,
MTAP, SMIM15, CPNE3, BTBD7, RBM18, SLC39A9, SNX9, ENTPD1, C12orf75, ERP44, PUM2, CYP24A1, HPCAL4, EML5, LMOD2, SYT10, SOX14, ZXDA, ZBTB24, ANAPC2, CDS1, HNRNPC, PTPRN2, MAP3K21, FAXC,
SLC35A5, DCLK1, ZBTB20, SLC45A3, SLC7A6, CRLF3, NUMB, ING3, TANGO6, SYT4, CPEB3, PGM2L1, XPO4, ZNF621, ZP1, NTNG1, TRMT5, THUMPD2, MOB1A, SPRY3, C8orf33, LYRM7, RTN4IP1, ESR1, PID1,
ATP10D, AFF2, SYNCRIP, TNPO3, ZNF561, FBXL5, UBE2Z, TET3, LIN7C, TMEM266, VPS13C, KCTD3, ADRA2C, CHST3, ADAMTS1, DRP2, LRCH1, MARCHF1, ART1, PTPN9, FBXO8, PHACTR1, ZNF174, GABRP, ANXA7,
REPS2, SIX3, BCL2, PDGFD, TPCN1, GREB1, TRDN, DGKB, FKBP5, GJC1, SCAI, MOB3B, GRIN2A, C10orf90, NPAS2, LAPTM5, MTPN, TNFAIP2, CCDC28A, TP53BP2, SPARC, WFDC13, CSNK1G1, ERLIN1, ART4,
PAPOLB, HBP1, MYO7A, MEOX2, CENPA, MIPOL1, SATB2, PHF19, PKHD1L1, FBXO40, RNF8, CYTH3, MMS19, PRG4, ZNF793, CXCL12, GPD1L, MYCL, LURAP1L, USP14, ABCA5, GLCE, RBMS1, GBP5, KCNJ10,
ITGB8, GHSR, TLR4, AGGF1, SFMBT2, UPF2, NID2, CA3, GALNT10, EYA1, SSPN, KCTD10, POU6F1, LYRM2, SLC5A3, WDR20, LAMP5, RP1L1, SEC61A1, COMMD10, DCAF1, CAPN2, IREB2, PCDH7, P2RY13,
GSTM3, PPP2CA, ENY2, UBR1, CHM, PLXNA4, ARHGEF9, ALPK3, METTL9, ITSN1, YPEL2, TACC1, ZCCHC14, GLDN, SLC16A6, TRIQK, PDE4C, DCP1A, UBP1, KANK2, CPEB2, RNF103-CHMP3, SPTY2D1, PPARGC1B, GPI,
MCMBP, ISL1, SGMS2, ZNF527, FADS2, MOB4, KIF1B, LRRC15, ZNF397, OSTM1, CLEC6A, PHACTR2, PRR27, SMC6, LASP1, ENAH, FGF9, RNF150, RELA, ABCD3, RRAGD, KLF9, F8, MBD1, FGF12,
BCL11A, TIGD6, KRTAP4-5, JADE1, KLF4, ARL4C, CEP19, GJA1, RMND1, MAGI2, SLC6A4, ZNF697, CCNG2, PHLPP1, RUNX1, RIC8B, CAMK2G, GLUD2, PIBF1, ZNF449, RAB3GAP2, SLK, PLEKHA8, NLGN2, SLC30A8,
LAIR1, SLC26A7, PKIG, MZT1, SCN9A, NXT2, KBTBD8, TENM2, TMEM132B, SNRK, GDPD1, SAMD12, LCMT2, ARL4A, ZNF776, PRKCA, SCNN1G, TRIP11, CDH12, LYLDT1, ABCB10, PDIK1L, EYA3, ZNF609, HLA-DPB1,
PLEKHB2, FAT3, PHKA1, RBM27, GRPR, YWHAH, ELK1, ELOVL7, SNX16, DDX3X, A1CF, NDRG4, GPR82, GRPEL2, ZDHHC2, LILRA2, ZNF268, CPM, SLC12A8, DCUN1D4, ARRDC5, ATPAF2, PUM1, PDE4D, RASSF8,
TRMT9B, XPR1, WASHC2C, RHBDD1, SDC3, CTTNBP2NL, ADRB1, SMAD9, ALDH3A2, PTPRK, TM2D2, CDC50B, VIPR2, SATB1, SESTD1, AHSA2P, REST, HS3ST5, FBXL2, TMEM81, NECAP1, PLXNC1, METAP2, TMOD2, ZNF37A,
TPX2, CHRNB2, RAPGEF5, RELL1, ANKS1B, HTR2C, UBE2QL1, RPRD2, MEIS1, ZNF831, PIEZO1, KCNS1, LILRB3, WWP2, ZNF25, FXN, NFIA, ANKRD52, PRRC2C, SLC36A3, LRRC4C, FRK, IRAK3, ZC3H11D, RAB30,
CYLD, EFNA5, ZNF543, SKIDA1, ARMC8, MRPL17, RAD23B, SLCO4C1, ATG14, FUCA1, UBE2V1, PTCD3, LAPTM4A, RBFOX2, RBM33, MTX3, ATOSA, ANKS6, SYNPO2, IPO8, KCNA1, SCN2A, GATM, PRPH2, ERMAP,
MTMR6, FURIN, ZNF148, RARRES1, CRISP3, DHX33, LEPR, DMXL1, CGNL1, THSD4, DNAL1, VHL, CIMIP6, LOX, QRFPR, SPTAN1, PCDH11X, AKAP13, NUP50, CHMP7, HGF, MAF, PCGF5, FUNDC2, BNC2,
GRM8, TC2N, PPARA, ZBTB8A, PIPOX, RNASEH2C, KIAA1549, STX7, RORA, TRIM65, IFNE, BTBD9, OXTR, TMEM123, DDHD1, SMIM19, PRAMEF11, SSUH2, NUDT10, SH3D19, ZNF780A, RAB12, PPP1R9A, SLC36A1, CENPP,
RAPH1, PCDH15, HOXD13, LYPLA1, ZNF782, SLC4A4, C2orf72, STXBP1, SULT1E1, MARK4, SLC16A12, HCAR3, AGFG2, TNFSF14, FAIM2, PTGS2, CNRIP1, SLC35B3, XRCC2, BICRAL, ZKSCAN8, ZNF664, TTC9, RAB3IP, NRIP1,
TMEM120B, PIK3C2A, BMS1, PIWIL4, ST8SIA2, FCHSD2, CDH3, GTF2E2, SH3TC2, GAB3, CAPRIN1, RRM2B, TMEM50B, ABO, LRP3, SETD7, PNPT1, GJA3, CLCN5, IYD, KLHDC1, ACADSB, GATA4, SYNE2, TRPM7,
ATP1A2, AMELY, CC2D1A, RHOQ, GPX8, GFPT2, TM9SF3, BTN2A2, CLDN8, PARD3, BCORL1, CLASP1, RAB35, PRAMEF9, ADAMTS9, SCN8A, DGKE, OCRL, DGLUCY, MINPP1, BLOC1S5, ZYG11B, LNX2, PAG1, SH3BGRL2,
PRDM1, CLSTN3, GPR65, WDR17, STXBP5L, GJA9, MIMS2, ZNF558, PKDCC, IL7, FAM199X, ABCG4, DSEL, CLSPN, HSH2D, GPR179, APOBEC2, MLKL, HYCC2, ZNF585A, MYO5A, RAPGEF1, RFX1, KIF14, BNIP5,
CASP3, EDA, ACVR1C, WEE1, TTC39A, NR1I2, EML6, CECR2, ANXA10, ZC3H4, B3GALT2, TMEM245, CD28, ASH1L, KATNIP, FCGR2B, ZNF75D, PHF8, ARL6IP6, PLEKHG7, PURB, STRIP1, CCK, MMAA, PAPPA2,
HOMER1, CD177, HS2ST1, TBL1X, LIMK2, HAPLN4, FBXO41, SOBP, LRRC27, SORD, MTR, RORB, EIF3J, TMEM135, FLRT3, PLAC4, RPS6KA6, PRKX, FBXW7, RAB17, DNAH5, MEF2C, RTL4, PELO, EFCAB14,
SHC1, UPB1, LARP4B, CENPN, XIAP, ZNF277, MECOM, TTC33, PIGR, SSH1, PDCD6IP, DCAF17, NR5A2, FECH, ARHGAP29, ABHD13, PSG1, PIKFYVE, TMTC1, FMNL2, LGALSL, TCAF1, HPSE2, EGR3, SLC25A46,
SYNJ1, ROBO1, ADAM22, PDE10A, NFX1, RAB9B, KCNN3, LRIT1, EIF5A2, CDC23, GGPS1, PRH1, TANGO2, NT5C2, SLC8A2, SLBP, SRSF2, AQP11, GAB2, ZC3H6, FLG2, LRPAP1, F2RL2, NSL1, IL17RD,
IFI27L1, PPM1A, TRPS1, PRKCI, SLC27A6, USP42, DLGAP2, ZNRF1, KCNJ2, MFNG, CADPS, OPHN1, GEN1, RFWD3, ATL2, PIK3C2G, CLU, RORC, ATP8B3, STXBP5, POLR1F, PRMT2, MMAB, PTGS1, SEC23A,
PRKAA2, TIMCC, IMPACT, MCM4, ADGRA2, RBM20, SPRED2, ABCG2, KLHL42, PLXDC1, ZNF529, SAMD8, TMEM132E-DT, B4GALT4, IER2, GLYAT, CCSAP, CCSER2, NKX3-1, RALGPS1, ADORA3, DERL1, PLEKHG4B, SHMT1, ZNF169,
GNPNAT1, PNPO, DARS2, ABCC1, ARHGEF38, RNF166, MDM4, GLIPR1, GRIP2, MYORG, LUZP6, USP13, CCL22, FFAR4, RBAK, PNRC1, CDK13, RBFOX1, ERBB4, TPRG1, FGF7, GNE, VLDLR, RGS5, GTF2A2,
SCARB2, LEF1, FBXO3, DNMBP, TMPRSS4, NIPSNAP2, SSX2IP, FAM135A, SYT5, CADM2, TSHR, TGFBR2, LRRTM3, FRMD6, TGFBR3, OS9, LCLAT1, SMCHD1, ATXN1, PCDH17, SIM1, TLCD3A, FRAS1, SIPA1L1, LRRC10,
FKBP4, CHRNA3, TBC1D25, PRSS56, RHAG, WSCD2, NPAT, SEMA4A, GSE1, DNAJC19, TWIST1, RGS17, KBTBD11, CBX2, ABHD8, PAX2, MYO10, PDGFRA, TTC28, ETV5, GADD45B, HUNK, DIS3, MKLN1, KCNH8,
PROM1, KRR1, SLC25A43, TPCN2, CCDC112, ATG4A, ZNRF2, KIAA0040, EGFLAM, ARHGAP26, MIR646HG, INPP4A, TATDN3, SULT1C4, MYLK4, PI4K2A, AKAP6, UPRT, ZNF468, SLC27A1, CD109, ITGA4, RHOBTB1, FLT1, SLC13A3,
CYYR1, CLYBL, TOR1AIP2, KMT2D, NSUN7, DHX8, ENPEP, ZCCHC9, KLF16, AQP7, NAA15, PURG, GLUD1, SLC2A13, DEFB132, SCN5A, ABLIM1, UBE2K, TCHHL1, ACKR2, CORO1C, ZNF470, IPO9, SERPINB11, ZNF555,
COL9A1, NETO1, ENOSF1, ZFP91, GNL1, DCAF10, F8A1, ARHGEF12, EXOC4, SYNGAP1, CYP3A7, CCL1, MKNK2, ZMAT3, AMDHD1, ENPP6, HES5, MAP3K9, NUAK1, AKAP19, TTLL2, MMEL1, PATJ, TENT5A, TTBK1,
HOOK2, SNRPA, SRRM4, ORC4, MCF2L2, NODAL, RAB34, FBXO32, ACAD10, FPR3, SUB1, SDR16C5, TNFSF4, CFL2, FZD5, ADGRL1, PKD2, AP3M1, ITFG2, ASAP2, CERK, SLC22A9, PLCXD3, BORCS7, SLC38A4,
ATP6V1C1, CDH19, TPM1, MITF, SEPTIN7, GABRE, CPNE2, LHFPL3, CDH1, N4BP2L1, ACVR2A, ZSCAN30, SRGAP3, ATP2B4, RNF6, COG5, CGA, ABL2, CACNB3, FCRL3, NR2C2, SLC41A1, STARD7, DCTN5, ATP2B2,
CFAP44, TBXT, RTP2, SRGAP2, ZXDC, POU2F1, IFT57, RTL9, FOXC1, NYAP2, NMNAT2, LPGAT1, DMGDH, FHIP2A, PARD3B, PTPRB, MFAP4, KRTAP4-12, SHISAL1, RBMS2, RCBTB1, PLA2G3, TNRC18, UBE2R2, RPL31,
SLU7, PODXL, OTX2, SLC16A2, CNPY1, TCF12, TMEM167A, BTBD2, DENND1B, SLC31A1, ATRNL1, REEP1, TPM3, CCDC170, CEP43, RIMS3, ERG, PLEKHH2, DRC8, CLASP2, IL36RN, KLF3, CHML, HMGA2, ZBTB44,
SERTM1, DIPK1B, NTN1, LANCL1, RALGAPB, VAMP4, RBBP4, ELK4, EIF5AL1, ANTXR1, GPR61, GSK3B, DLC1, ZNF551, PTGDR, CREB3L3, TCF21, ARRDC3, SLC39A10, SLC3A1, KDELR3, DIO2, C17orf78, SP4, NPAS3,
FERRY3, SLFN11, MR1, INPP5J, ATP6V1A, FBXO30, GIMAP1, HIF1AN, RAD51, WNK3, NAB1, SDK1, MBNL1, MRPL19, DOK6, TMEM237, FOXJ3, PPARGC1A, MATN2, SRY, DCAF5, ELL2, AFF4, HEATR5A, CGGBP1,
PTGR2, TMEM192, GPR26, TMEM47, PPIL1, C20orf203, RFLNB, VGLL4, SOHLH2, TMIE, HACD3, HARS2, HEXB, ANAPC16, INO80D, FHDC1, ADIPOQ, GATA2, ARSF, ACSL6, STK16, FLRT1, NPAP1, NR1D2, ESYT2,
NEUROD2, LILRA6, PPP1R14B, PRKG2, TPH2, S1PR3, SP3, GXYLT1, TMTC3, ZNF662, PCMT1, TIGD5, ZNF230, AAK1, CYP19A1, IL12B, NHLRC2, MTMR3, AGPAT3, PRR23A, CEACAM7, RCAN2, CACUL1, DLG2, EPHA10,
ZNF829, KIF3A, COG6, ENPP1, LMO3, DCAF13, MPZL3, FLNC, BMP6, ERGIC1, POU2F3, FASTKD2, FAM20B, FZD4, GGT6, GTPBP1, APRG1, ZNF155, ZEB2, CYRIA, HEPACAM, CACNB4, JMY, SLFN13, LHFPL2,
GCM2, ZCCHC24, TAB3, VPS45, SLC38A1, POLR3G, STEAP3, PDE11A, PI15, ZC3H13, SERBP1, CHIC1, OR12D3, RANGRF, CYTIP, DUSP16, PITPNM2, ADAMTS6, GOLGA6L9, STK32A, SOX5, POLR1B, EHHADH, MMP7, FASLG,
MAPT, ADAM28, NEK1, ODF2L, FPGT, BPNT2, DESI2, P2RY14, C2CD4A, USP12, MBNL3, PARM1, ATF7IP2, KCNMA1, USP46, APOLD1, CHL1, RBMS3, HDDC3, NFKB1, SNX19, SLC1A2, KAT6A, MFAP3L, UTP15,
PTPRU, KCNQ3, RNF207, RECK, DPH6, CALCRL, NTRK2, TLK1, CCDC122, DFFB, ARSB, SLC4A10, ENKUR, SLC30A4, SPPL2A, PRSS23, MAP3K13, DENND5B, GRIK3, NEK6, LRP6, ZC3H12B, CDC14B, PPP2R2C, RFX2,
PRSS16, PHYHIPL, NEURL1B, PALM2AKAP2, GARIN2, PRNP, HTATIP2, ZNF607, NFIB, PHF20L1, HSPA12A, ZNF827, CDH6, INF2, NOL9, YAF2, SMAD2, SH3BP1, GBA2, VAPA, FANCC, TFAP2B, ZBTB43, CCDC169-SOHLH2, SLC10A7,
PLGLB1, SEMA4G, GALNT13, XRRA1, BTN1A1, MMP11, GREM2, CXCL11, KIAA0825, HEBP2, HOXA1, PPP2R5C, NECAP2, ATP2A2, CDON, CHAD, ELF2, SLC6A19, DCC, DSTYK, IL38, SCN7A, MRPL35, CMTM4, KLHL29,
ZNF704, MS4A6A, FAM167A, PHF14, COL4A3, RBPMS, RDH10, SREK1, THSD7B, GATAD2B, CLEC2A, TIMP3, ITGA2, EFR3A, PROCR, NLGN3, GUCY1A1, ADD2, DPY19L2, USP37, RC3H1, ADGRE2, FOXP3, CTCF, CNTN4,
ARL11, NEDD4, CEP85L, RASSF3, BRD4, UBN2, PDZD2, FBXL17, UPF3B, PCYOX1L, PPIP5K2, ILDR2, TMEM98, FAABTP, MAP7D3, AKAP12, KLB, EPB41L5, ARHGEF6, MFRP, ATG10, RBM24, RIMS2, SYF2, MRPL42,
UNC93A, ZNF862, MBP, CCDC9B, MAPRE2, ARK2C, CACNA1C, CD2AP, CACNG8, ANKRD13C, APLP2, RFX7, PPIA, CUX1, SAP130, HUS1, FAM91A1, MSTN, OTUD3, PLK2, TMX4, PUS10, INSIG1, ACOXL, FAM120C,
ZNF800, DAZAP1, BLTP3A, ATP9A, C5orf46, NOL4, CERT1, BTRC, BBS1, ODAM, PSG5, RSBN1, MEGF8, SPATA6, PLIN1, RAB3B, THRB, APOL6, ADARB1, BCR, SMC4, SYK, UFC1, NUFIP1, TPD52L3,
SPEF2, EFNA2, SLC2A12, PTGER4, PRSS53, UBASH3B, ATP13A3, RXRA, SORCS1, LUC7L2, CCT8L2, MBTPS2, DLX6, CHD5, GALM, TANC2, PKHD1, NPHS1, LSAMP, EIF5, TNFRSF9, ADAM9, ADAMTS19, ALPK1, NSD2,
CYS1, HPS3, EXOC5, CELF2, FHIP1B, DHRS7B
